PF-06700841
Homo sapiens, Probes & Drugs

Targets (7):
- JAK1 (Janus kinase 1): biochemical pActivity 7.77; cellular pActivity 6.92
- JAK2 (Janus kinase 2): biochemical pActivity 7.02; cellular pActivity 6.92
- JAK3 (Janus kinase 3): biochemical pActivity 5.5
- KDR (kinase insert domain receptor): biochemical pActivity 5.8
- PRMT7 (protein arginine methyltransferase 7): biochemical pActivity 7.11
- STAT1 (signal transducer and activator of transcription 1): biochemical pActivity 7.1; cellular pActivity 7.0
- TYK2 (tyrosine kinase 2): biochemical pActivity 7.42; cellular pActivity 6.92
